Organism: Mus musculus
Source: miEAA, GO Annotations indirect mature

microRNAs (14):
- mmu-miR-124-3p
- mmu-miR-144-3p
- mmu-miR-17-5p
- mmu-miR-1a-3p
- mmu-miR-223-3p
- mmu-miR-26a-5p
- mmu-miR-301b-3p
- mmu-miR-33-3p
- mmu-miR-33-5p
- mmu-miR-340-5p
- mmu-miR-34a-5p
- mmu-miR-425-5p
- mmu-miR-758-3p
- mmu-miR-9-5p

microRNA set: apolipoprotein A-I binding (GO:0034186)
